# migratory muscle precursor

Organism: Danio rerio
Source: ZFIN single-gene phenotypes, by affected structure or process
Aspect: zebrafish anatomy

Muscle precursor cells that delaminate from the dermomyotome after epithelial-to-mesenchymal transition (EMT) and undergo long-range migration while retaining proliferative capacity.

Genes whose perturbation gives this phenotype (2):
- met (MET proto-oncogene, receptor tyrosine kinase): (decreased amount) met<umu7/umu7>; i150Tg ZDB-PUB-190711-9
- aldh1a2 (aldehyde dehydrogenase 1 family, member A2): (cell migration delayed) aldh1a2<i26/i26>; cz3327Tg; oz5Tg ZDB-PUB-190427-4

Identifier: ZFA:0005921
Synonyms: migratory mesenchymal precursor 
Parent terms: is a muscle precursor cell
